D-aspartate import across plasma membrane
Gallus gallus, Gene Ontology annotations

The directed import of D-aspartate from the extracellular region across the plasma membrane and into the cytosol.

Identifier: GO:0070779
Synonyms: D-aspartate import into cell; D-aspartate uptake
Parent terms: is a D-aspartate transmembrane transport; is a amino acid import across plasma membrane
Aspect: biological process
Evidence codes: IBA biological aspect of ancestor; IEA electronic annotation

Genes annotated directly (3):
- SLC1A1 (solute carrier family 1 member 1): involved in, IEA
- SLC1A2 (solute carrier family 1 member 2): involved in, IEA
- SLC1A3 (solute carrier family 1 member 3): involved in, IBA; IEA
